GO term: glycogen metabolic process
Species: Escherichia coli K-12
Database: Gene Ontology annotations
Description: The chemical reactions and pathways involving glycogen, a polydisperse, highly branched glucan composed of chains of D-glucose residues in alpha-(1->4) glycosidic linkage, joined together by alpha-(1->6) glycosidic linkages.
Identifier: GO:0005977
Synonyms: glycogen metabolism
Parent terms: is a energy reserve metabolic process; is a glucan metabolic process
Child terms with annotated genes: glycogen biosynthetic process (4); glycogen catabolic process (4)
Aspect: biological process
Evidence codes: IEA electronic annotation

Genes annotated directly (1):
- glgX (limit dextrin alpha-1,6-glucohydrolase): involved in, IEA

Further genes annotated to more specific terms (6):
glgA, glgB, malQ, glgC, glgP, malP
